# pons

Organism: Homo sapiens
Source: TISSUES (Jensen lab), knowledge channel; confidence from 1 to 5
Aspect: BrendaTissueOBO

A broad mass of chiefly transverse nerve fibers conspicuous on the ventral surface of the brain of man and lower mammals at the anterior end of the medulla oblongata.

Genes annotated directly (1):
- CHRNB3 (cholinergic receptor nicotinic beta 3 subunit): confidence 4, UniProtKB-RC

Identifier: BTO:0001101
Parent terms: part of brain stem; part of metencephalon
